Relations of Homo sapiens ZMIZ1 in MSigDB transcription factor motif sets, through Pathway Commons

ZMIZ1 has its expression controlled by LEF1; MYOD1; PAX4; PBX1; POU1F1; POU3F2; REPIN1; RXRA; TCF12; TFAP4; UBP1; VSX1.